microRNA set: Signaling by ROBO receptors
Species: Homo sapiens
Database: miEAA, miRPathDB Reactome mature

microRNAs (39):
hsa-miR-100-5p, hsa-miR-1180-3p, hsa-miR-1250-5p, hsa-miR-125b-5p, hsa-miR-1260b, hsa-miR-1296-5p, hsa-miR-139-5p, hsa-miR-149-5p, hsa-miR-16-5p, hsa-miR-17-3p, hsa-miR-186-5p, hsa-miR-18a-3p, hsa-miR-193a-5p, hsa-miR-193b-3p, hsa-miR-218-1-3p, hsa-miR-218-5p, hsa-miR-221-3p, hsa-miR-224-5p, hsa-miR-30c-5p, hsa-miR-31-5p, hsa-miR-323b-5p, hsa-miR-324-3p, hsa-miR-324-5p, hsa-miR-331-3p, hsa-miR-3605-3p,
hsa-miR-410-5p, hsa-miR-423-3p, hsa-miR-4433a-5p, hsa-miR-4477a, hsa-miR-484, hsa-miR-494-5p, hsa-miR-585-3p, hsa-miR-615-3p, hsa-miR-652-3p, hsa-miR-653-5p, hsa-miR-744-5p, hsa-miR-877-5p, hsa-miR-92a-3p, hsa-miR-99a-5p
